Organism: Homo sapiens
Source: Enrichr library Rare Diseases AutoRIF ARCHS4 Predictions
Set type: genes associated with a disease
Resource: https://amp.pharm.mssm.edu/geneshot/

Genes (200):
ABL1 ACTN1 ACTN4 ADAM33 ADAMTS2 ADD1 ADGRA2 AFAP1 AKT1 ANGPTL2 ANKRD52 APP ARHGAP35 ARHGEF17 ATN1 ATP2B4 ATP8B2 ATRN ATXN7L3 BCAR1 BCL9L BMP1 BOK CALD1 CAPN2
CAV1 CAVIN1 CCDC80 CCN1 CCN2 CD151 CD248 CDC42BPB CDC42EP1 CDH11 CENPB CEP170B CHD3 CHPF CHPF2 CIC CKAP4 CLMP CNOT12 COL12A1 COL16A1 COL18A1 COL3A1 COL4A2 COL5A1
COL5A2 COL6A1 COL6A2 COL6A3 CREB3L1 CRIM1 CRTAP CTIF DAB2IP DDR2 DKK3 DYNC1H1 ECE1 EFEMP2 EHD2 EMILIN1 EPHB4 ERF EVC EXT1 FBLN2 FBLN5 FBN1 FKBP10 FKBP9
FLNA FLNB FN1 FRMD6 FSTL1 GANAB GAS6 GPC1 HDLBP HEG1 HSPG2 HTRA1 IGFBP4 IGFBP6 INF2 INPPL1 INTS1 IRS1 ITGB1 JCAD KANK2 KIF1C KIRREL1 LAMA4 LAMB1
LAMB2 LAMC1 LASP1 LMNA LMO7 LOX LOXL1 LOXL2 LRP1 LRP10 LTBP1 LTBP2 LTBP3 LZTS2 MAP4 MARVELD1 MEGF6 MEGF8 MICAL2 MINK1 MMP2 MPRIP MRC2 MXRA8 MYH9
MYL9 MYO1C MYOF NCOR2 NDST1 NFE2L1 NIBAN2 NID1 NOTCH2 NTN4 OSMR P3H3 PARVA PCOLCE PDGFRB PDLIM7 PIEZO1 PIP5K1C PKD1P1 PLEKHG5 PLOD1 PLXNA1 PLXNB2 POFUT2 PRR12
PRRX1 PTK7 PTPN23 PXDN PXN RAB11FIP5 RCN3 RP11-958N24.1 RRBP1 SASH1 SBF1 SCAF1 SCARA3 SCARF2 SDF4 SEC61A1 SELENON SERPINH1 SH3BP4 SH3PXD2A SHC1 SKI SLC12A4 SLC39A7 SLC4A2
SNX33 SPARC SPTAN1 SPTBN1 SSC5D STRN4 SYDE1 TAGLN TAOK2 TEAD1 THBS1 TIMP2 TLN1 TMEM184B TNRC18 TPM4 TRAM2 TRIM8 TRIO TRIOBP TSPAN9 VASN VCL ZC3H7B ZNF469

Gene set: Juvenile osteoporosis
